Organism: Canis lupus familiaris
Source: Gene Ontology annotations
Aspect: biological process
Evidence codes: IEA electronic annotation

Genes annotated directly (1):
- SUPT6H (SPT6 homolog, histone chaperone and transcription elongation factor): involved in, IEA

Further genes annotated to more specific terms (14):
HMCES, IL4, KMT5C, MAD2L2, MLH1, MSH2, PARP3, PAXIP1, RIF1, SHLD1, TFRC, TGFB1, TNFSF13, TP53BP1

GO term: regulation of isotype switching
Any process that modulates the frequency, rate or extent of isotype switching.
Identifier: GO:0045191
Synonyms: regulation of class switch recombination; regulation of class switching; regulation of isotype switch recombination
Parent terms: is a regulation of DNA recombination; is a regulation of immunoglobulin production; is a regulation of immunoglobulin mediated immune response; is a regulation of B cell activation
Regulates: regulates isotype switching
Child terms with annotated genes: negative regulation of isotype switching (1); positive regulation of isotype switching (13); regulation of isotype switching to IgE isotypes (1); regulation of isotype switching to IgA isotypes (4); regulation of isotype switching to IgG isotypes (4)
